# protein-containing complex disassembly

Organism: Homo sapiens
Source: Harmonizome dataset GO Biological Process Annotations 2023
Set type: biological process
Association: gene-biological process associations from curated gene annotations
Measurement: association by literature curation

The disaggregation of a macromolecular complex into its constituent components. (Gene Ontology, GO_0032984)

Genes (63):
- ABCE1 (ATP binding cassette subfamily E member 1)
- APEH (acylaminoacyl-peptide hydrolase)
- ATG14 (autophagy related 14)
- BECN1 (beclin 1)
- CHMP1A (charged multivesicular body protein 1A)
- CHMP1B (charged multivesicular body protein 1B)
- CHMP2A (charged multivesicular body protein 2A)
- CHMP2B (charged multivesicular body protein 2B)
- CHMP3 (charged multivesicular body protein 3)
- CHMP4A (charged multivesicular body protein 4A)
- CHMP4C (charged multivesicular body protein 4C)
- CHMP5 (charged multivesicular body protein 5)
- CHMP6 (charged multivesicular body protein 6)
- CHMP7 (charged multivesicular body protein 7)
- CLN3 (CLN3 lysosomal/endosomal transmembrane protein, battenin)
- EPG5 (ectopic P-granules 5 autophagy tethering factor)
- ETF1 (eukaryotic translation termination factor 1)
- FRAT1 (FRAT regulator of Wnt signaling pathway 1)
- FRAT2 (FRAT regulator of Wnt signaling pathway 2)
- GSK3B (glycogen synthase kinase 3 beta)
- GSPT1 (G1 to S phase transition 1)
- GSPT2 (G1 to S phase transition 2)
- HSPA8 (heat shock protein family A (Hsp70) member 8)
- IRGM (immunity related GTPase M)
- LAMP2 (lysosome associated membrane protein 2)
- LIX1 (limb and CNS expressed 1)
- LIX1L (limb and CNS expressed 1 like)
- MAP1LC3A (microtubule associated protein 1 light chain 3 alpha)
- MAP1LC3B (microtubule associated protein 1 light chain 3 beta)
- MAP1LC3C (microtubule associated protein 1 light chain 3 gamma)
- MYC (MYC proto-oncogene, bHLH transcription factor)
- NAPA (NSF attachment protein alpha)
- NSF (N-ethylmaleimide sensitive factor, vesicle fusing ATPase)
- PEX10 (peroxisomal biogenesis factor 10)
- PEX12 (peroxisomal biogenesis factor 12)
- PEX14 (peroxisomal biogenesis factor 14)
- PEX2 (peroxisomal biogenesis factor 2)
- PEX5 (peroxisomal biogenesis factor 5)
- PIK3C3 (phosphatidylinositol 3-kinase catalytic subunit type 3)
- PIK3R4 (phosphoinositide-3-kinase regulatory subunit 4)
- PPP1CA (protein phosphatase 1 catalytic subunit alpha)
- PYM1 (PYM1 exon junction complex associated factor)
- RPL17 (ribosomal protein L17)
- RUBCNL (rubicon like autophagy enhancer)
- SEPTIN9 (septin 9)
- SNAP29 (synaptosome associated protein 29)
- SNX14 (sorting nexin 14)
- STX17 (syntaxin 17)
- TECPR1 (tectonin beta-propeller repeat containing 1)
- TSG101 (tumor susceptibility 101)
- UBQLN1 (ubiquilin 1)
- UVRAG (UV radiation resistance associated)
- VAMP7 (vesicle associated membrane protein 7)
- VAMP8 (vesicle associated membrane protein 8)
- VCP (valosin containing protein)
- VIPAS39 (VPS33B interacting protein, apical-basolateral polarity regulator, spe-39 homolog)
- VPS16 (VPS16 core subunit of CORVET and HOPS complexes)
- VPS33A (VPS33A core subunit of CORVET and HOPS complexes)
- VPS33B (VPS33B late endosome and lysosome associated)
- VPS4A (vacuolar protein sorting 4 homolog A)
- VPS4B (vacuolar protein sorting 4 homolog B)
- VTI1B (vesicle transport through interaction with t-SNAREs 1B)
- WIPI2 (WD repeat domain, phosphoinositide interacting 2)

Link: http://amigo.geneontology.org/amigo/term/GO_0032984
